Organism: Homo sapiens
Source: Enrichr library Reactome 2022
Set type: genes taking part in a curated pathway
Resource: https://reactome.org/download-data

Genes (96):
- MAPK8 (mitogen-activated protein kinase 8)
- MAP3K8 (mitogen-activated protein kinase kinase kinase 8)
- DUSP6 (dual specificity phosphatase 6)
- PELI1 (pellino E3 ubiquitin protein ligase 1)
- DUSP3 (dual specificity phosphatase 3)
- IKBKG (inhibitor of nuclear factor kappa B kinase regulatory subunit gamma)
- DUSP7 (dual specificity phosphatase 7)
- CUL1 (cullin 1)
- N4BP1 (NEDD4 binding protein 1)
- NFKBIA (NFKB inhibitor alpha)
- LRRC14 (leucine rich repeat containing 14)
- RIPK2 (receptor interacting serine/threonine kinase 2)
- CREB1 (cAMP responsive element binding protein 1)
- NKIRAS1 (NFKB inhibitor interacting Ras like 1)
- KCNH8 (potassium voltage-gated channel subfamily H member 8)
- IKBKB (inhibitor of nuclear factor kappa B kinase subunit beta)
- USP18 (ubiquitin specific peptidase 18)
- IRAK4 (interleukin 1 receptor associated kinase 4)
- NFKB1 (nuclear factor kappa B subunit 1)
- RPS6KA5 (ribosomal protein S6 kinase A5)
- TAB3 (TGF-beta activated kinase 1 (MAP3K7) binding protein 3)
- NOD1 (nucleotide binding oligomerization domain containing 1)
- S100A12 (S100 calcium binding protein A12)
- GDNF (glial cell derived neurotrophic factor)
- ECSIT (ECSIT signaling integrator)
- MEF2A (myocyte enhancer factor 2A)
- MAPK7 (mitogen-activated protein kinase 7)
- SKP1 (S-phase kinase associated protein 1)
- MAP2K4 (mitogen-activated protein kinase kinase 4)
- UBB (ubiquitin B)
- NKIRAS2 (NFKB inhibitor interacting Ras like 2)
- UBA52 (ubiquitin A-52 residue ribosomal protein fusion product 1)
- MYD88 (MYD88 innate immune signal transduction adaptor)
- TP53 (tumor protein p53)
- RPS6KA2 (ribosomal protein S6 kinase A2)
- AGER (advanced glycosylation end-product specific receptor)
- RPS27A (ribosomal protein S27a)
- PPP2R1A (protein phosphatase 2 scaffold subunit Aalpha)
- TIFA (TRAF interacting protein with forkhead associated domain)
- PPP2R1B (protein phosphatase 2 scaffold subunit Abeta)
- TNIP2 (TNFAIP3 interacting protein 2)
- SAA2 (serum amyloid A2)
- PPP2R5D (protein phosphatase 2 regulatory subunit B'delta)
- PELI2 (pellino E3 ubiquitin protein ligase family member 2)
- RPS6KA3 (ribosomal protein S6 kinase A3)
- NFKBIB (NFKB inhibitor beta)
- CHUK (component of inhibitor of nuclear factor kappa B kinase complex)
- APP (amyloid beta precursor protein)
- RELA (RELA proto-oncogene, NF-kB subunit)
- MAPKAPK3 (MAPK activated protein kinase 3)
- MAP2K6 (mitogen-activated protein kinase kinase 6)
- IRAK1 (interleukin 1 receptor associated kinase 1)
- CASP8 (caspase 8)
- MAP2K3 (mitogen-activated protein kinase kinase 3)
- TAB1 (TGF-beta activated kinase 1 (MAP3K7) binding protein 1)
- MAPK14 (mitogen-activated protein kinase 14)
- MEF2C (myocyte enhancer factor 2C)
- MAPK3 (mitogen-activated protein kinase 3)
- MAP3K7 (mitogen-activated protein kinase kinase kinase 7)
- MAPK1 (mitogen-activated protein kinase 1)
- VRK3 (VRK serine/threonine kinase 3)
- DUSP4 (dual specificity phosphatase 4)
- TLR5 (toll like receptor 5)
- UBC (ubiquitin C)
- IRAK2 (interleukin 1 receptor associated kinase 2)
- HMGB1 (high mobility group box 1)
- MAP3K1 (mitogen-activated protein kinase kinase kinase 1)
- UBE2V1 (ubiquitin conjugating enzyme E2 V1)
- MAPKAPK2 (MAPK activated protein kinase 2)
- MAPK10 (mitogen-activated protein kinase 10)
- USP14 (ubiquitin specific peptidase 14)
- MAPK9 (mitogen-activated protein kinase 9)
- MAP2K7 (mitogen-activated protein kinase kinase 7)
- NFKB2 (nuclear factor kappa B subunit 2)
- PELI3 (pellino E3 ubiquitin protein ligase family member 3)
- FOS (Fos proto-oncogene, AP-1 transcription factor subunit)
- S100B (S100 calcium binding protein B)
- RPS6KA1 (ribosomal protein S6 kinase A1)
- TRAF6 (TNF receptor associated factor 6)
- TAB2 (TGF-beta activated kinase 1 (MAP3K7) binding protein 2)
- MAPK11 (mitogen-activated protein kinase 11)
- TLR10 (toll like receptor 10)
- NLRX1 (NLR family member X1)
- TANK (TRAF family member associated NFKB activator)
- UBE2N (ubiquitin conjugating enzyme E2 N)
- FBXW11 (F-box and WD repeat domain containing 11)
- PPP2CB (protein phosphatase 2 catalytic subunit beta)
- JUN (Jun proto-oncogene, AP-1 transcription factor subunit)
- ALPK1 (alpha kinase 1)
- HOXC13 (homeobox C13)
- PPP2CA (protein phosphatase 2 catalytic subunit alpha)
- NLRC5 (NLR family CARD domain containing 5)
- NOD2 (nucleotide binding oligomerization domain containing 2)
- MAP2K1 (mitogen-activated protein kinase kinase 1)
- BTRC (beta-transducin repeat containing E3 ubiquitin protein ligase)
- IKBIP (IKBKB interacting protein)

Set: MyD88 Cascade Initiated On Plasma Membrane R-HSA-975871
